Disease: retinitis pigmentosa 68
Species: Caenorhabditis elegans
Database: Alliance of Genome Resources disease annotations
Description: A retinitis pigmentosa that has material basis in mutation in the SLC7A14 gene on chromosome 3q26.
Identifier: DOID:0110374
Synonyms: RP68; SLC7A14-RELATED CONDITION
Parent terms: is a autosomal recessive disease; is a retinitis pigmentosa
Evidence codes: IEA electronic annotation

Associated genes (1):
- Y53F4B.12 (Amino acid permease/ SLC12A domain-containing protein): implicated via orthology, IEA based on SLC7A14 (Hsa)
